# FEZF1 (FEZ family zinc finger 1) (part 2 of 3)

Organism: Homo sapiens
Source: GTRD 20.06
Method: at least one ChIP-seq meta-cluster of the factor in the promoter, -1000 to +100 bp from the transcription start site

Bound genes, continued:
CKAP5, ARMC10, TES, PCBD1, NDST4, WFDC21P, ANKRD40, EML2, CTDP1, AC023794.6, RMND5B, STIM2, XPO5, N4BP1, ITSN1, ZNF549, CHEK2, NR0B2, MPC2, CCAR1, COQ10B, BCAP31, LRP4-AS1, CERKL, LOC729732,
NAA16, AC008438.2, EMC4, AKAP12, GPS1, PABPC4, KCNK5, DLG3, COPS4, RNU6-470P, JARID2, RIF1, ENSG00000255508, RPL32P3, NDUFAF1, MAP4K1-AS1, EFR3A, APOBEC3H, PCIF1, RSAD1, AC044849.1, EMX2OS, MBTPS2, MDM4, GPCPD1,
TBCD, MIA2, CPSF2, VMP1, VCAN, SRPK2, AL021878.2, CWC25, LINC02611, LOC124904613, STRIP1, CAPN7, ENSG00000223495, RBM45, RADIL, CORO2A, FKBP5, ARL6IP6, KIAA0825, NOX5, AC015795.1, FAHD1, AC002310.2, RASAL2, FRMD4A,
ACTN4, GBX1, RPS15AP29, IDH1, CRAT, NIPAL1, COPB2, CEBPA-DT, EEF1E1, CIAO2A, ELP6, TCEANC, LINC00705, UBE2H, MIR4466, IMPG2, MCM7, NUP160, EIF3A, YRDC, MED15, ENSG00000260233, HELLS, ENSG00000271119, ATP6V0D1,
P4HA1, CITED1, ENSG00000217004, H2BC26, AC135371.1, SBDS, DPM1, ANKRD18B, CACNA2D3, SP4, DNAJC11, MRPS27, BDKRB2, ATE1, ANKDD1B, KCNJ5-AS1, PEX6, GLIPR1, MIIP, ENSG00000260342, SPHK2, SELENOH, NR2C2, C17orf75, MYL12B,
FNBP1, PGAM1P5, SULF1, DLG1-AS1, AC007728.3, HSD11B1-AS1, KIAA1217, ARHGDIA, GTF3C3, ENSG00000115239, SGK1, SUGCT, FSBP, EPHA2, CANT1, PPP1R12B, PTPRM, RAD1, USP32, TEX19, FAM151B, PLK2, IGFL2, ABCB8, AC009163.6,
RNU6-859P, AP005432.1, OCLN, TMEM217, LGALS8-AS1, IKZF3, MAP1LC3B, GIN1, RNF157-AS1, DPH3, NBEA, FAT3, CPE, INTS4, ENSG00000218596, ENSG00000256155, MED30, MTIF2, COX20, TXLNB, ENSG00000268744, KRT7, PARL, DDX20, ERAP1,
SNRPD2, PPP1R9B, TDP1, ENSG00000277583, RAD23B, HSD17B12, BDNF, AC092468.1, USP30, ADAT2, POLQ, NDUFS7, RNU6-826P, CARS2, DENND1B, ULK1, RXRB, DLX1, MVD, ENSG00000261427, ZIC2, LIMK1, UNC13B, RAB31, DHX38,
LMX1B-DT, SCYL3, IL1B, DOC2A, ZNF84-DT, ENSG00000270504, AC114271.1, PYCR2, DNPEP, SRCAP, HMGB1, AXL, TRAM2, EXTL2, WNT9B, IFT25, ENSG00000251301, RNVU1-6, ABHD17B, AL359878.1, RGS20, ANKRD54, ENSG00000236208, RNF217, RPS27P30,
LMNB1, WDR45, MACF1, TP53BP1, ENSG00000254929, SRSF4, MYO9B, TEX9, CCDC88C, PCNX1, SLC1A3, HOXA-AS3, TATDN3, AC124067.1, PPFIBP2, MFN2, HBS1L, HSD17B11, WDR83OS, KARS1, S100A13, FCHO2, CEP68, UGP2, POC1B-GALNT4,
FDPS, DDX39A, AL390254.1, SH3RF1, CERS5, LRRC46, ZNF346, TMEM72-AS1, BATF3, AL358473.1, LRRC23, COL6A5, NDEL1, HDGFL3, MEX3C, CDK5RAP3, IRAG1-AS1, MRPL13, SCIN, AC107884.2, AC004839.2, MINDY3, TNIK, SOCS5, HECTD4,
JRK, PAFAH1B1, HTR7P1, BYSL, ENSG00000215154, AC025437.3, TFIP11-DT, TAFAZZIN, RPL11, ABHD12, NEIL2, GAS1, AL360268.1, CLTB, STAMBPL1, OGT, GIGYF2, LRCH3, TOMM6, MGAT5, TSSK3, ORAI3, TTLL5, MXRA7, ZNF429,
YAP1-DT, LAMP1, ZNF569, CIPC, AC073050.1, MYOZ1, SLC44A1, ZSWIM3, TAFA4, ARHGAP29-AS1, PRKDC, ZNF354B, EIF1AX-AS1, H2BC11, DCTN5, RPL31, ANP32B, PPM1L, AC020978.4, KAT6A, TCP1, LOC124904048, ENSG00000272721, SYNE4, ATP6V1E2,
SOWAHC, SAMD13, POLR1G, DRC9, AC090181.2, SLX4IP, PSORS1C1, ASB6, PPP1R12C, DAXX, GASK1A, NR3C1, DAZAP1, AC109597.2, MT-TT, DVL2, MND1, PIP4K2C, LYSMD4, C19orf53, CNPPD1, MIR9500, ENSG00000272250, CCDC175, MTMR10,
MPPED1, EMP1, HSD52, METTL18, ZNF71, MIR3913-1, TMC7, IGDCC3, DDX1, UGT8, MED7, SEPTIN1, HMOX2, RIN1, FUBP1, STX11, TBC1D9, AEN, RILP, STK4-DT, AC243585.2, SNRPB, PDIA5, SCRN3, ENSG00000253819,
SNORA80D, SOCS3, FBXL8, NR2F2, ZNF575, USP15, YPEL3-DT, ECH1, AC127024.4, RNF220, CCSER1, NPNT, LINC02901, TARS2, SMARCD1, METTL1, ENSG00000236648, LINC02846, TOM1L2, TINF2, TMEM121, EPB41L3, ACO1, AGK, WDR36,
HSPB1, HBP1, PPP1R8, MIR1284, KCNH1, TSPAN31, WIZ, ZNF66, PITX1, NOS3, AC121764.1, ENSG00000176933, RSF1, ANXA6, BFSP1, BAZ2B, PHC3, ENSG00000227540, LDHB, FAM53B, IGHMBP2, SPRYD7, CNBP, BIRC3, PPFIA3,
SLC15A4, DDX19B, PRKAR2A-AS1, DRC8, DTNA, AC004918.1, CBLL1, KIF13B, NUP107, TLX1, MIR1273C, PTHLH, RAMP1, DNM1L, COL14A1, PARP10, ALKBH2, ENSG00000283445, UBE2T, ZNF292, TIGAR, GFRA1, DMXL1, RSRP1, PXN,
CUL4A, CCDC68, ENSG00000250519, SWSAP1, TGILR, CPSF3, AGBL5-AS1, ERMP1, OSTM1, FRMPD2, ENSG00000275646, DPH3P2, ENSG00000239552, PLEKHA4, SMAP1, HOXA13, ENSG00000253677, EIF2B3, SLC35G1, XXYLT1, MEOX1, PRKAR1A, AC106037.3, SPATA13, DLL3,
TFIP11, GORASP2, AC093424.1, DLC1, SLC7A6OS, RPL22L1, KCTD20, GNAO1-DT, DERL3, INTS9, FBF1, ATRX, MBTD1, EMX2, DDX6, ENSG00000268858, LRRC34, PAICS, PCBP3, PSMC2, RERE, AKR1A1, ENSG00000214369, PRDX1, CERCAM,
HOXA4, METTL3, PDK2, HSD17B4, DZIP3, RNU6-1109P, AL355075.3, LOC105371899, FKBP2, ZAR1L, SYNPO2L, PAPOLA, SNRNP25, ENSG00000244301, PQBP1, HEXA-AS1, CCDC3, PKIA, TAF1, DDB2, TRIM4, BCAP29, ZNF345, CDCA4, CCT7,
ADSL, MIR4470, F11R, LSM6, GPC5-AS1, STOX2, TSNAXIP1, FBXW2, ENSG00000236677, PRKAG1, LOC124900432, DYNLT2, AL353801.3, ENSG00000163156, DNAH2, C10orf71, ENSG00000259251, GALNT11, AC005393.1, IBTK, ETHE1, MAP3K6, LOC100505942, GLB1L3, RNU11,
GPATCH8, HRK, HAUS5-DT, SLFN12, RTTN, HGFAC, CBR1, TMEM106C, ZNF436, TLE6, SLC60A2-DT, EPHA4, PRR12, LARP4, ENSG00000237263, CYP4V2, ENSG00000234233, DHRS3, MIR22HG, LAMB3, TLE4, MIR5091, R3HDM1, RPS18, EIF2B4,
LRRC47, G2E3, SPEF2, MCC, SACM1L, RPL39, MROH8, BMI1, MTCL1, ZKSCAN1, CBR3-AS1, SNAP47, ZBTB20, AL353708.1, AL354984.1, HAX1, LOC100271832, SMNDC1, AC016738.1, BPGM, ULK4, CCDC169, FARS2, LHX4, PFDN6,
PFDN1, TPGS2, BASP1-AS1, ZDHHC8, ENSG00000064489, ENSG00000224358, SPCS1, SEPTIN7P13, PACS1, USP43, MIR4754, ENSG00000198948, DUSP16, RFC5, PIH1D1, RBMS3-AS2, PWP1, C6orf62, HGS, CCT2, SLC20A2, ENSG00000253244, NDUFAB1, STX2, HOOK2,
H2AC11, EIF3K, NKAIN2, DENR, HYAL3, SOX18, POLR3F, CYTH2, MYO9A, YJU2, ENSG00000261487, AFF4-DT, MIR5087, DUSP1, AC116667.1, ZBTB12, MRPL18, ZMYM3, B3GALT4, PRSS23, SERPINB6, CCDC15, BAIAP2-DT, SOX2, NEK10,
LOC100507250, SNTB2, TRIM3, FOXM1, AC083801.2, LOC389602, DERA, ENSG00000259348, LINC01902, ADAMTSL5, ENSG00000255885, NPRL3, L2HGDH, DPP9, SMYD4, ACTR3, NKAPP1, ENSG00000279093, S100A4, KDM1A, ZBTB10, EPHA7, CIART, ENSG00000275613, TUBA1A,
HERC5, WBP11, CHTOP, ACTR10, DEK, STARD8, CDC42BPA, LNCOC1, CIRBP, GLG1, NIPAL3, ZBTB9, ESD, PRMT5, ARMCX4, CATSPERG, TTC39B, UTRN, ENSG00000267395, CCDC159, STX16, LIPA, LOC105373496, G3BP1, RPS7,
CBFB, AL355297.2, SNX17, ESRRA, PRKCH, MARCHF8, TOLLIP, PKIB, JAM3, HSPE1-MOB4, NEO1, RANBP3, ENSG00000253615, IRX5, ANP32A, MIS18A, ANKRD35, RFNG, EFHB, RNF135, RPL5, ENSG00000261832, ZDHHC7, PDE4DIPP6, ENSG00000258446,
CDK20, AC083880.1, AK2, VEGFA, ACP6, TSN, HTR3B, CACNA1A, IRX4, PARN, ENSG00000227383, BMPR2, LYPLAL1-DT, AC006213.2, FTX, SMIM26, CTIF, COX5A, RASSF4, RHOXF1P1, B4GALT7, AAMDC, ENSG00000274864, YPEL3, AC099063.1,
USP44, CDV3, EXOSC4, C3orf38, PLEKHM3, NTHL1, CLVS2, NECAP2, MICOS10-DT, DDX39B, TRIP6, Telomerase-vert, AC022509.3, GCDH, APOBEC3D, RO60, TXLNG, RPS25, ITGA1, SHROOM3, ARL2-SNX15, KLHL32, CYLD-AS1, ORMDL1, ATF7,
MYRFL, KATNAL1, GGT6, KANSL1, EPCAM, WDR37, ZBTB4, AC064801.1, NUDT15, MEGF11, RNU5F-1, LAMA4, AL137009.1, ENSG00000229388, TRAPPC2, MTR, TTLL7, AC093591.2, ENSG00000278592, SLIT1, INPP4B, CXXC5, ZNF799, AC022447.2, SNCAIP,
DDHD1, LIN9, E2F7, AP3B1, NHSL1, FGF9, ADGRL3, INPP5J, USPL1, LRRC3-DT, CHD2, TSC22D1, PSENEN, HNRNPL, MIR4435-2HG, TRAF4, ZNF236-DT, COPS8, TOB2, DNAJC3, AC018761.2, ENSG00000262777, ENSG00000217643, IGSF9, HNRNPR,
RNU4-49P, ZNF546, ENSG00000254554, ENSG00000260729, GALK2, CACYBP, MTF2, AC084346.1, UBLCP1, ENSG00000213904, SLC25A53, PRECSIT, ETFB, SNX29, CCDC32, STKLD1, DUSP10, GATA6, RMP24, TM9SF4, BRD9, SPRED3, ENSG00000249112, ABCG5, KRT42P,
PHKA2, DIS3L2, TMEM161B, LOC105274304, ETV6, PANX1, AC090116.1, NFATC2, ZNF304, HOXB3, NPAS2, ENSG00000268889, MED14, ENSG00000273129, ITPKC, TAF1A, FZD2, NCOR2, CIMIP6, VPS52, URGCP, CNTLN, NUDT6, PCSK1, ICE2,
USP53, RAD17, TMEM35B, AC110769.2, TEAD4, HCG15, RBBP5, ENSG00000105793, MORF4L2, SLC1A5, RAB2A, EFNA4-EFNA3, TICRR, USP6NL, P2RX6, GNAI2, MIR210, SRRM3, BRD3OS, TNPO2, IRF8, GNE, ENSG00000276771, KLHL42, ZFPL1,
SHOC2, RTCB, ENSG00000260352, AP000347.2, GAS5, SUOX, AL355112.1, HILPDA, MYADM, RALB, MT-TL1, MED29, TTLL13, FAM174A, TMEM131, RB1-DT, FANCL, HNRNPA0, MARCHF3, ENSG00000279757, RNF213-AS1, FAT1, ENSG00000274760, TTC39C-AS1, ENSG00000280571,
CDKN2C, GFRA2, ZFAND1, ENSG00000253623, SLC7A8, MUC1, ENSG00000237054, SOX5, LINC01315, TACO1, PLEKHG7, ENSG00000142539, SPDL1, WFDC3, SLC35F1, PIPOX, SENP1, GRPEL1, TOMM20, FAAP100, TGFBR3, ITFG2-AS1, ECSIT, ZBTB8B, PRDM8,
TYW5, ENSG00000250159, AK6, CBX5, ENSG00000262001, CUL3, SPRY1, MVB12A, PSMG4, NDUFA6, NFIB, AL031665.2, LMBR1, DEPDC7, ENSG00000251445, ENSA, E2F2, TBCA, RNU5B-1, BRIX1, EIF6, ZNF43, ENSG00000238045, SEPTIN8, NMRAL1,
Z99572.1, MOSPD1, FERMT2, C5orf24, LOC100996660, LRRC17, BMS1P4-AGAP5, FKBP10, ENSG00000213981, LBHD1, SNRNP70, OTUD7A, ADCK2, TRPM3, HNMT, TUSC3, SLC16A9, ATP23, TRAPPC13, KBTBD6-DT, B3GALT9, ELAVL2, TANC1, ZNF225-AS1, TMED5,
B4GALT6, PHIP, CSPP1, AL645608.2, TCHP, ENSG00000226435, TMEM170A, ZNF398, PHYKPL, BBX, OAT, ENSG00000271361, ENSG00000260018, ENSG00000223546, MGA, ENSG00000214145, AC097641.2, JUN, GNB2, PLOD1, PDP1, CATSPERD, FKRP, KDELR1, SNX33,
PAF1, SPART, POLE4, TECPR2, GSR, DDX31, PLEKHA8P1, MIR9-1HG, RRAGA, RAB2B, NARF-AS2, MTMR9, GAD1, AC005100.1, RBBP8, SEMA3D, PPIL4, MIR6832, RNVU1-28, LINC02982, CCNE1, RPL4, HM13, CDK5RAP2, METTL6,
NLK, ZNF324B, ANK1, BSG, COX8A, TGFBI, SIRT1, TMT1B, LAMTOR4, HM13-AS1, COG2, ZCCHC4, ENSG00000225329, MVK, CR1L, PIP4P1, CUEDC2, ENSG00000283635, USP22, AC008507.2, ADGRB2, GATA6-AS1, UBXN7, SLC16A6, KRT18P12,
HNRNPM, PEBP4-AS1, ZNF45, ENSG00000275589, ENSG00000267191, ENSG00000213297, CBX2, MRS2, CLDN4, KIF22, GTPBP1, P4HB, ZNF613, ENSG00000219491, BRF2, BMAL2, CFAP276, MRPS33, ARHGAP24, ACTMAP, HNF4A-AS1, TP53AIP1, PRSS53, NDUFAF8, PARP4,
CT66, C14orf93, VMAC, GTF2E1, H2AZ2, ENSG00000205794, NEK2, SNORD45C, BCAT1, NPLOC4, KDM3A, ATXN1, PPP1R21, ZNRD2, TPD52L2, FAM187A, DSTYK, ENSG00000226580, PRPF39, AC025283.2, CCDC184, WDR53, FOXC2, RPS26, TPT1,
AMOTL2, CFAP57, POLE3, SRRM2, ENSG00000255819, CILK1, ISOC2, TBX18, RNF2, HDLBP, LGALS1, DNAAF5, CZIB, ROMO1, ADAMTS1, TMED8, NPTN, TIFA, GLIS1, AC040170.1, DPM3, MIR3163, ABRACL, TRUB2, ENSG00000237417,
TXNRD1, LRRC31, AC090912.1, ANXA4, CDC45, CSRP1-AS1, CCDC171, RAI1, APOO, STIM1, SGK3, TOP3B, ANG, LZTFL1, STUM, PDE3A, ARRDC1, RUNX3, ENSG00000278863, CASC2, CCDC24, FAM219B, TMEM30A-DT, MRPL51, ENSG00000236643,
ENSG00000151327, PPRC1, SH3BGR, AC008641.1, ENSG00000275834, IGDCC4, MCM5, RNASE4, ENSG00000271200, RBL1, PPP1R3A, COL13A1, KANK2, ENSG00000264668, EGR1, ENSG00000236168, PRRC1, SLC7A9, POLD1, REX1BD, SCAND3, OLFML3, AC040904.1, SPRTN, NSG2,
AC116025.2, GABRQ, MYG1, SEZ6L2, SEC14L2, CAMK1, NUF2, ATG16L1, AKAP1, EIF1AX, NUP93, ENSG00000224407, GPRASP3, ENSG00000256632, AC108142.1, GATAD2B, APOLD1, KBTBD6, PAX9, MTSS2, MEF2C-AS1, RNF19B, YIF1B, LYPD5, ENSG00000272273,
PDCD10, FKBP14, MAML3, CGN, NDUFS4, AL359915.1, NELFA, TJP1, SLC17A2, BAX, EIF4G1, LRGUK, SYNPR, MEF2D, ENSG00000178636, ERCC3, LRP1B, APH1A, ASPHD1, HSPG2, NUCLEOLIN, ZNF446, MINDY2-DT, ZFAND3, CBX3,
SEC11A, HOXC13, C1orf74, MRPS23, PGBD4, MANSC4, TMEM126A, ZNF217, RPS12P7, COPS3, ENSG00000258957, ARRB1, ETNK1-DT, DDIT3, AC092611.2, MPHOSPH10, MIR4799, AL645939.4, PCNX4, ZMIZ1-AS1, KBTBD7, ENSG00000245904, MYCBP2-AS1, DNAJC7, ENSG00000257303,
GFI1B, PPP2R2D, ENSG00000280351, CS, MAD2L1BP, SLC25A23, WASH3P, RP1L1, ACVR2A, COL25A1, AURKA, TPM4, ALG1, ITGB6, APCDD1, NFE2L1, ZNF284, HUS1, AC091736.1, AC131934.1, LINC02985, CDK1, STX6, HNRNPA2B1, GTPBP4,
PCAT19, RAB27A, SZRD1, RAB3GAP2, FOXRED1, CCDC18, CCNB3, RNF20, ENSG00000159216, FHAD1, AL592431.1, ENSG00000271278, TOMM22, MARK2, ENSG00000275693, TAF12, IFRD1, VCAN-AS1, ENSG00000275406, MAPK4, UGDH, ENSG00000255169, ADORA1, EZH1, ZNF791,
AC095057.2, FGFR1OP2, TMED7, ZFYVE26, NDE1, TMEM101, AC092953.2, ELK4, SPRYD4, SLC7A7, BMS1, AC027449.1, NME2, MVB12B, NGEF, RILPL1, GOLPH3, PICART1, KREMEN1, SCG5, FAM3C, RPL41, TACC2, REV3L, SREK1IP1,
FREM2, MYRIP, PGCKA1, SINHCAF, ITPRIPL2, MIR548AJ2, PADI1, PTPRK, CENPU, CDK11A, MIDEAS, AP3D1, HSPA1B, ENSG00000236514, ARHGAP4, RNA5SP18, STX16-NPEPL1, CDC14B, SPART-AS1, RPL37, TAGLN2, NME1-NME2, ENSG00000228261, ZNF74, ENSG00000277469,
ENSG00000280426, ZFP64, NPHS1, BMP3, ZNF146, ZNF18, DDX17, TMEM128, RPE65, AP002770.1, SYNE1-AS1, YTHDF1, PHF21A, ENSG00000255921, ENSG00000263934, ENSG00000141979, BRMS1, TMEM120B, ANKZF1, BBS1, REPIN1, FASTKD3, TMCC3, BCL2L2, EHHADH,
CDC23, SNAP23, ARSK, SYNPO, ADNP, RRAGC, MILIP, MTMR4, ENSG00000245694, LINC01089, USP39, ENSG00000256028, RNF227, ENSG00000269590, TRIM26, ZNF782, PTPN1, CTU1, LNP1, CDS1, PIGW, GNLY, RCAN2, ZNF280C, ENSG00000274259,
TM7SF3, AL157392.3, PPAN-P2RY11, PFDN5, SCAMP5, BCKDHA, PSMA6, CLEC16A, AC011495.3, POLR3G, RIMOC1, LINC01703, SAXO1, DHX29, LTA4H, RMND1, PRH1, CENPH, HCFC2, ENSG00000229766, LMNTD1, STARD13, AC005696.1, DNAJC9-AS1, TEF,
EXOC2, ST7L, ENSG00000273025, CLYBL, COPS5, SRP54, BLTP3B, NUDCD3, CCDC85C, ENSG00000279257, DYNC2I2, HMOX1, TFDP2, ZNF586, ENSG00000267422, SMC3, EEF1A1P23, ASS1, TMEM222, PEDS1, WNT5A, RNF26, AL355001.2, AUTS2, AGK-DT,
SGMS2, GGA3, PRR14, EIF4G3, ZNF580, ZC3H10, AC073314.1, ETV1, DDR1, NUFIP1, NONO, RPL23A, LOC105369167, RN7SL498P, LSR, CT75, LNCMB1, AAK1, ENSG00000279816, PLSCR1, AC006237.1, KCNJ13, CIDECP1, TRAPPC6B, ENSG00000272894,
ENSG00000279879, ECI1, STC2, NAE1, RACK1, DHX32, ENSG00000246250, PLA2G3, ODAD4, NMRAL2P, CCDC28A, ENSG00000268230, FEM1B, OGA, SNAI1, MTUS1, LEMD3, ELL2, PPP2R5A, NRXN3, PAWR, ENSG00000228620, LRCOL1, AL157400.5, IVD,
PIGH, BHLHE40-AS1, SIM1, COTL1, AEBP2, EFNA4, HLA-DQA1, AL161772.1, AC005537.1, SSTR5, ISG20, IL6ST-DT, SIKE1, HSF2, ENSG00000224671, GPRC5B, SOD2, CLDN23, ACTA2, BMAL1, ZNF767P, SYNCRIP, ZBTB38, ENSG00000261071, URB2,
UIMC1, NDUFB7, TFDP1, BIN1, PLXNB2, CLIC4, HNRNPC, CEP120, RFFL, ANKRD24, MDN1, NUDT16, KIF2A, TMEM70, SLC25A44, ENSG00000233730, ISG15, TOMM20L, DLG2, RABGGTB, AC018653.3, ZSCAN9, DUSP7, PDSS1, CDX2,
MAPK7, LOC107984948, SLC39A3, CD68, AC093152.1, ZNF165, ZNF566-AS1, TMPO, ADNP2, NELFB, VPS50, RPS6KC1, PIERCE1, AC009812.1, SCD, TPM1, B3GNT3, RAD52, RPS5, TPI1, SLC35D4, ENSG00000223815, SLTM, VWA8-AS1, AHSA2P,
FDX1, ZMYND8, TMEM43, ENSG00000258691, SLC27A2, LGR4, NKX2-1, ENSG00000280177, TP53I11, AC034102.6, COG3, LOC124900531, STAT3, LINC01535, TIMELESS, LAMB1, AC128687.2, ZBTB43, MCFD2, MTREX, NRDC, MCM3AP, MEF2A, DPF1, KANSL1L,
PPFIA4, TRMT2A, FTO, MAP3K7, AC012313.7, CWC27, AC010319.3, AL358933.1, TBC1D12, AC246785.3, HAUS8, CLSTN1, DZIP1L, AC007731.3, ZNF341-AS1, TTC7A, HAS3, EEIG2, TTC23L-AS1, TDP2, AC073896.4, ENSG00000258658, ZNF689, MDFIC, LOC124900285,
CCT6B, THEM6, DBF4B, MRPS24, FGF1, SSR4, ENSG00000243193, AL354811.1, SMARCD3, LOC124901355, MPP1, MCF2L2, ENSG00000227973, GLI3, AC023034.2, ENSG00000246560, ZNF570, ENSG00000271888, POLH, PSMD14-DT, ZC3H6, ENSG00000235214, PIERCE2, NCOA4, TNFAIP3,
ENSG00000257847, MASP1, TIMM50, EPM2A, RUNX2, WDFY2, SPNS1, HMGCL, POLM, AC022509.4, F5, H2BC18, ENSG00000267173, KATNB1, AL137802.2, SAP18, DNAJC3-DT, AC005332.1, SOAT1, CCNG1, PRKRIP1, WDR81, ENSG00000100101, DNAJC5B, ADK,
ENSG00000273269, WEE2-AS1, LPIN1, METTL13, AC087292.1, MIR762HG, DDX59, FRA10AC1, LIAT1, ALOXE3, LINC01686, MACROH2A1, MRPL16, CELF6, GFAP, MB21D2, CDIPT, PKD2L2, GPRC5A, GNG12, COX5B, ZNF616, ENDOG, PHTF1, COX14,
VARS2, MOB3A, AC127894.1, AKAP7, ENSG00000224078, MRPS14, NDOR1, PGM3, TEFM, PIP4K2B, RAB13, ZNF281, AP003174.1, ENSG00000283269, PDZD7, PRRC2C, LIG3, AP005329.3, DCAF17, CHMP6, VTA1, SLC12A9-AS1, CLASP1, AARS1, IQUB,
RCAN1, SDE2, TMEM91, LHX2, MIR4446, ENAH, DCAF11, ATP9B, ENSG00000188002, RBM33, LOC124901525, RRBP1, MCCC1, RECK, NEK8, SRCIN1, GARRE1, LRRC75B, SLC12A9, LOC107986448, UBN2, DOCK7-DT, ENSG00000258457, CYTH1, MYO5C,
HHEX, EPN2, PRORP, CDKN2A, GUCD1, RELT, SNX18, INTS12, RPS4XP14, RFWD3, FASTK, ENSG00000248929, WBP1, FBXO45, NDUFV3, AC005828.4, NCAM1-AS2, KIAA0232, AQP4, AL109811.4, GREM2, MTCL2, GAPDHP22, FOXN3, TMEM147-AS1,
MFSD6, TMEM138, CFAP20DC, CHRAC1, CEP95, ENSG00000249743, TUT1, GRAMD1A, ENSG00000278963, AL512506.1, SFXN2, SYCP2L, PANK4, TBC1D8B, ENSG00000280163, CD46P1, SCDAL, ZFP30, RAD51AP1, LINC02172, NIPSNAP2, ST3GAL3, ARHGEF7-AS2, ANTXR2, ITSN2,
ENSG00000279901, ENSG00000263809, MAP2K2, AC090970.2, HOXD8, NSD3, TGIF2, ENSG00000228791, RIOK3, PSMD8, SIL1, NR4A3, MIGA2, SMG7-AS1, UNC45A, MRPL36, LMNB1-DT, TNNT1, ANKRD10, ENSG00000280893, ENSG00000275011, BANF1, SETD3, PIDD1, RNF32,
TTF2, ACKR2, YME1L1, PEMT, NOXO1, TMEM169, SMG7, PACSIN2, BRD4, HOXD3, ENSG00000228737, HAPLN1, NRF1, SNORA26, TMEM14C, LIMS2, CRYL1, LINC00680, GPR162, VPS13C, CADPS2, PARD6A, ATXN7L3, PAX2, FAM120AOS,
SLC30A10, C1orf52, AC131235.3, FIRRE, SS18L1, LOC101928924, ELOA, SLC4A5, DOK6, HOXB-AS1, UBE2E3, NUP54, TMEM214, SLCO2A1, PEX1, EXD3, PTK2, RAB30, IDI1, ATOX1, LOC124905716, EXO1, DENND5B-AS1, EFCAB10, CDNF,
CDR2L, ENSG00000255073, ENSG00000217094, SH3BP5, TMEM132A, ARIH1, ENSG00000273184, S100A10, REEP6, DNAH12, TLE1, MAP7D1, MAFG, ENSG00000274775, ENSG00000272277, DCTN3, ACYP2, SLC39A11, ENSG00000267475, GLRX, SYNGAP1, RARB, MICOS10, MRPL30, CHMP4B,
MTUS2, ENSG00000231920, SNX19, MTND4LP24, PYM1, GC, ASPH, MT-TV, RPS13, UNKL-AS1, ENSG00000184414, CD37, KLRK1, ISLR2, MESD, PTOV1-AS1, GATB, MXD1, DNAJC12, ANKRD27, CYP2R1, CENPL, AC017100.1, CDC42SE2, NR1D2,
NEDD4L, PLEKHA2, HEY2, NME1, RANBP1, EMG1-1, BPNT1, UBC, SMIM14, APBB2, ZNF417, REN, NEBL, ID3, TKT, PNPLA7, NOC4L, FMNL2, EYA1, TIGD4, TLK2, ZNF271P, ENSG00000263627, SPRED2, PGBD1,
DHRS4L1, CEACAM21, LNPEP, ENSG00000255517, EGLN2, ENSG00000119812, PAMR1, RBM4, MLLT6, DDI2, DPH1, MCAT, AC091212.1, C5AR1, ENSG00000231533, EXOSC3, QTRT2, LINC00941, ASCC1, GAP43, WNT5A-AS1, CDCA3, GNA13, ENSG00000228288, NDUFA5,
FOXB1, PER2, MTOR, STAM-DT, CCNL1, AC026688.2, CSAD, INTS5, HERPUD1, DDIT4, TSLIG3B, GEM, SPPL2B, SIPA1L3, C19orf47, ZNF740, AC022884.1, AC010761.2, INTS6-AS1, LINC02202, FER, RPS27L, HYI, PRPF39-DT, SCN2B,
ING2, AC009961.1, LOC105370532, RAB6A, CERS6, GALNT12, SMG9, SCUBE2, CENPP, LRRC36, FBXO27, TMEM260, SNRPA1-DT, ZNF839, ARHGEF3, POLG-DT, LITAF, TMEM60, IGFBP7, SRP19, ZNF420, PITX1-AS1, LOC102546299, TRMU, ME1,
ELAVL1, ENSG00000261459, UNC119, PRMT2IP, PHF3, VPS13B-DT, SSBP2, USB1, PDS5B, CAMTA2, PALLD, BOD1, FNDC3A, DIABLO, KLHL25, NXT1, NFYB, TBCB, ENSG00000243024, NKX6-1, INTS14, AC010997.3, TPM3, RNVU1-27, STING1,
OVGP1, TAS2R2, CCR10, ZNF285, AP001160.3, CEP57L1, PPP1R37, PELO, ENSG00000280987, CNIH3, NUP85, AC243967.3, STX18, SLC35C1, F3, ETV3, MYL6B, TCF7, ZBED3-AS1, ICA1L, DOCK5, TPD52L1, KPNB1-DT, SANBR, FEZF1,
SH3KBP1, LLGL2, LDLR, CARMIL2, NEURL1-AS1, ZNF836, GRAMD1B, MIEN1, SLC38A2, ACSF3, ADGRG1, DST, RFK, COPE, ATP6V1E1, MED9, ALG14, AL133551.1, WDR55, LOC100996437, RNU6-1196P, VPS51, SEC23B, CPEB4, LRRC27,
PPP1R36, UBTF, ZEB2-AS1, P3H4, GRK6, ENSG00000264538, ENSG00000267059, UPF1, ENSG00000281126, VPS13B, ALX1, SLC39A14, ANAPC2, ZNF233, ZNF585B, AC009511.2, NCBP2AS2, ACSL1, SNCAIP-AS3, ENSG00000261067, ENSG00000279747, OTUD1, ENSG00000265799, COL4A5, LOC100128770,
SENP6, ENSG00000250344, SIX1, PHTF2, ENSG00000250629, DDX47, LOC124901405, DACH1, PXMP2, MTARC1, SCN8A, ENSG00000283590, OPA3, CEACAMP10, PBX3, MAP3K12, USP7, MRPS30-DT, SPOCK1, OBI1, TEPSIN, AC080013.3, ENSG00000260493, LINC01117, TRDMT1,
AGFG1, EFCAB7, BMPR1B, AL355490.2, GTSE1, ENSG00000225938, FHL1P1, LINC01970, EVI5L, COG6, ENSG00000237879, CCT3, MAPRE2, ZNF219, UBE2Q2, CCNK, RPS6KA5, DDX51, STOML1, SNRPA, SIN3A, ENSG00000277444, ENSG00000235647, SLC7A6, AC013731.1,
PGM1, ENSG00000279581, SNRPA1, EEF1A1, HERC6, ACTL6B, FSD2, GPBP1L1, PARS2, ERCC1, LYPLAL1, AC067817.1, VTRNA1-1, RNA5SP201, WHR1, CAST, NOTUM, TXNIP, RHOQ, ENSG00000271192, SDHAF3, TMT1A, PLD6, FOSB, AOPEP,
CFAP52, ENSG00000272645, TPP2, RNF182, HOXD10, CLCN3, ZC3H13, POLR2B, ANAPC5, HSP90AA1, ZNF408, TRADD, HIVEP3, ANKRD34A, POFUT3, XRCC1, DEPDC5, KLRG1, AL512791.1, COX15, ENSG00000245552, CHMP4C, RCBTB1, S100PBP, ENSG00000272269,
ENSG00000212127, AVPR1A, MIR3934, AL034349.1, ATP2A3, ENSG00000145391, ENSG00000272524, ERCC8, H3C12, RPS4X, UBR2, RIPPLY2, RPL30, CBX3P2, RPL6, SEC63, ENSG00000278972, TUFT1, JARID2-AS1, ROCK1, ZNF300, VDAC3, COG5, RFTN1, EIF2S2,
AC127002.2, H1-2, TWIST2, GPR146, IFI27L2, ZC2HC1C, TUBA3FP, ENSG00000270419, SEMA7A, DOCK7, ENSG00000269476, C2CD5, MRPS16, SERPINI1, HLA-DMA, DMTF1-AS1, DLL1, METAP1D, ENSG00000258611, FTCDNL1, ODF2L, RB1, LOC101927608, RGMB-AS1, FBLN1,
ZNF529, LRWD1, GOLGA1, CTCF, AP004609.3, NHEJ1, DIRC3, ZNF426-DT, RPRML, TSEN15, HOXA3, SLC35D3, HECW1, TOE1, STAT6, MAN1C1, UBE2E1, ANKRD11-AS2, SOX9-AS1, TRIOBP, ZBTB48, SFPQ, RPL32P22, NR4A1, CCNG2,
NATD1, ZMYM4, VAPA, CNOT2, TBC1D10B, RANBP17, ENSG00000267314, ENSG00000259522, DIP2C, BLM, UBALD2, MIR196A2, OLFM2, EPAS1, LOC124904242, AP001107.5, MSL1, TMCC2, ENSG00000261431, TMEM161B-DT, ARHGAP19, KCTD1, NOSIP, TMEM267, AL135787.1,
CABP1-DT, AC068831.6, RFX1, LINC02709, SLC27A5, LINC00933, ZNF436-AS1, ILRUN, ENSG00000231747, MIR4633, CYB5D2, MARK1, ERMARD, ENSG00000258851, DIMT1, KDM5B, ENSG00000226133, CHMP1A, RPL21P122, TCEAL8, CPS1, SPSB1, UBE2O, ENSG00000228242, GPKOW,
AC079305.1, STXBP5L, ZNF92, LOC124901612, MRPL37, LRRC49, DPH5-DT, MRPL17, ENSG00000253552, TRAF3IP2-AS1, KHDC1, RBCK1, TENT2, MID2, HEPHL1, SLC25A5, EVL, USP6NL-AS1, LOC101927993, MBNL1-AS1, AP5S1, FOXP2, RBM27, AGAP6, WRNIP1,
PIN4, TTK, ZCCHC12, JTBP1, WDR1, C22orf39, BPTF, ZNF641, LYPD3, PSMB4, MTERF1, SDAD1P1, ENSG00000111850, ENSG00000236890, KRT7-AS, GART, TMX4, NDUFB5, ENSG00000237301, ABCA7, LPAR6, BRINP2, ENSG00000254027, LINC02506, ENSG00000258569
